Pathway: Rabeprazole Metabolism Pathway
Species: Homo sapiens
Database: PathWhiz, Enrichment Map gene sets
Identifier: PW000592

Genes (2):
- ATP4A (ATPase H+/K+ transporting subunit alpha)
- ATP4B (ATPase H+/K+ transporting subunit beta)
